# left ventricular failure

Organism: Danio rerio
Source: Alliance of Genome Resources disease annotations
Evidence codes: IEA electronic annotation

A congestive heart failure that is characterized by dysfunction of the left ventricle, resulting insufficient delivery of blood to vital organs.

Associated genes (14):
- ckma (creatine kinase, M-type a): marker via orthology, IEA based on CKM (Hsa)
- slc9a3.1 (solute carrier family 9 member A3, tandem duplicate 1): marker via orthology, IEA based on Slc9a3 (Rno)
- zgc:64002 (zgc:64002): marker via orthology, IEA based on NNMT (Hsa)
- ckbb (creatine kinase, brain b): marker via orthology, IEA based on CKB (Hsa)
- slc9a3.2 (solute carrier family 9 member A3, tandem duplicate 2): marker via orthology, IEA based on Slc9a3 (Rno)
- apoeb (apolipoprotein Eb): implicated via orthology, IEA based on APOE (Hsa)
- apoea (apolipoprotein Ea): implicated via orthology, IEA based on APOE (Hsa)
- ppargc1a (peroxisome proliferator-activated receptor gamma, coactivator 1 alpha): marker via orthology, IEA based on Ppargc1a (Rno)
- ckba (creatine kinase, brain a): marker via orthology, IEA based on CKB (Hsa)
- ckmb (creatine kinase, M-type b): marker via orthology, IEA based on CKM (Hsa)
- ampd1 (adenosine monophosphate deaminase 1 (isoform M)): implicated via orthology, IEA based on AMPD1 (Hsa)
- cst3 (cystatin C (amyloid angiopathy and cerebral hemorrhage)): marker via orthology, IEA based on CST3 (Hsa)
- f2 (coagulation factor II, thrombin): marker via orthology, IEA based on F2 (Hsa)
- cs (citrate synthase): marker via orthology, IEA based on Cs (Rno)

Identifier: DOID:0051064
Synonyms: left heart failure; left ventricular dysfunction; left ventricular dysfunctions
Parent terms: is a Ventricular Dysfunction
